# Distal hereditary motor neuropathy type 5 ORPHA:139536

Organism: Homo sapiens
Source: Enrichr library Orphanet Augmented 2021
Set type: genes associated with a disease
Resource: http://www.orphadata.org/

Genes (103):
- AARS1 (alanyl-tRNA synthetase 1)
- ACOT7 (acyl-CoA thioesterase 7)
- APLP1 (amyloid beta precursor like protein 1)
- APOO (apolipoprotein O)
- ARHGAP39 (Rho GTPase activating protein 39)
- ARL3 (ARF like GTPase 3)
- ASIC1 (acid sensing ion channel subunit 1)
- ATXN10 (ataxin 10)
- B4GALNT1 (beta-1,4-N-acetyl-galactosaminyltransferase 1)
- B4GALT2 (beta-1,4-galactosyltransferase 2)
- B4GAT1 (beta-1,4-glucuronyltransferase 1)
- B9D1 (B9 domain containing 1)
- BSCL2 (BSCL2 lipid droplet biogenesis associated, seipin)
- CAMK2N2 (calcium/calmodulin dependent protein kinase II inhibitor 2)
- CAP2 (cyclase associated actin cytoskeleton regulatory protein 2)
- CASKIN1 (CASK interacting protein 1)
- CDR2L (cerebellar degeneration related protein 2 like)
- CERS1 (ceramide synthase 1)
- CKB (creatine kinase B)
- COPRS (coordinator of PRMT5 and differentiation stimulator)
- CPE (carboxypeptidase E)
- CSPG5 (chondroitin sulfate proteoglycan 5)
- CTXN1 (cortexin 1)
- DCTN2 (dynactin subunit 2)
- DDAH1 (dimethylarginine dimethylaminohydrolase 1)
- DPCD (deleted in primary ciliary dyskinesia homolog (mouse))
- DYNLL1 (dynein light chain LC8-type 1)
- EEF1A2 (eukaryotic translation elongation factor 1 alpha 2)
- EFNB3 (ephrin B3)
- EPB41L1 (erythrocyte membrane protein band 4.1 like 1)
- ERI3 (ERI1 exoribonuclease family member 3)
- FAM171A2 (family with sequence similarity 171 member A2)
- FBLL1 (fibrillarin like rRNA 2'-O-methyltransferase 1)
- GARS1 (glycyl-tRNA synthetase 1)
- GCSH (glycine cleavage system protein H)
- GET1 (guided entry of tail-anchored proteins factor 1)
- GOT1 (glutamic-oxaloacetic transaminase 1)
- GOT2 (glutamic-oxaloacetic transaminase 2)
- GPR37 (G protein-coupled receptor 37)
- HACD3 (3-hydroxyacyl-CoA dehydratase 3)
- HSBP1 (heat shock factor binding protein 1)
- HSPA12A (heat shock protein family A (Hsp70) member 12A)
- IL17D (interleukin 17D)
- INA (internexin neuronal intermediate filament protein alpha)
- KIF1A (kinesin family member 1A)
- LINGO1 (leucine rich repeat and Ig domain containing 1)
- LNP1 (leukemia NUP98 fusion partner 1)
- LRRC73 (leucine rich repeat containing 73)
- MAPK8IP1 (mitogen-activated protein kinase 8 interacting protein 1)
- MDH1 (malate dehydrogenase 1)
- MEIS3 (Meis homeobox 3)
- MORF4L2 (mortality factor 4 like 2)
- MORN2 (MORN repeat containing 2)
- MORN4 (MORN repeat containing 4)
- MPP2 (MAGUK p55 scaffold protein 2)
- MYL6B (myosin light chain 6B)
- NCS1 (neuronal calcium sensor 1)
- NGRN (neugrin, neurite outgrowth associated)
- NKAIN1 (sodium/potassium transporting ATPase interacting 1)
- NRSN2 (neurensin 2)
- OGDHL (oxoglutarate dehydrogenase L)
- OSCP1 (organic solute carrier partner 1)
- PEBP1 (phosphatidylethanolamine binding protein 1)
- PFKM (phosphofructokinase, muscle)
- PFN2 (profilin 2)
- PHGDH (phosphoglycerate dehydrogenase)
- PIERCE1 (piercer of microtubule wall 1)
- PPFIA3 (PPFI scaffold protein A3)
- PPM1E (protein phosphatase, Mg2+/Mn2+ dependent 1E)
- PPME1 (protein phosphatase methylesterase 1)
- PPP2R1A (protein phosphatase 2 scaffold subunit Aalpha)
- PREPL (prolyl endopeptidase like)
- PSMB5 (proteasome 20S subunit beta 5)
- RAB6B (RAB6B, member RAS oncogene family)
- RBFOX2 (RNA binding fox-1 homolog 2)
- REEP1 (receptor accessory protein 1)
- RIMS4 (regulating synaptic membrane exocytosis 4)
- SCD (stearoyl-CoA desaturase)
- SCG2 (secretogranin II)
- SEPTIN3 (septin 3)
- SEZ6L2 (seizure related 6 homolog like 2)
- SH3GL2 (SH3 domain containing GRB2 like 2, endophilin A1)
- SMIM10L2B (small integral membrane protein 10 like 2B)
- SMIM45 (small integral membrane protein 45)
- SPTBN2 (spectrin beta, non-erythrocytic 2)
- SRRM3 (serine/arginine repetitive matrix 3)
- STRAP (serine/threonine kinase receptor associated protein)
- STXBP1 (syntaxin binding protein 1)
- SULT4A1 (sulfotransferase family 4A member 1)
- SYT7 (synaptotagmin 7)
- THAP10 (THAP domain containing 10)
- TMEM151A (transmembrane protein 151A)
- TMEM198 (transmembrane protein 198)
- TMEM237 (transmembrane protein 237)
- TMEM59L (transmembrane protein 59 like)
- TMEM9 (transmembrane protein 9)
- TUBA1B (tubulin alpha 1b)
- TUBB2B (tubulin beta 2B class IIb)
- TUBB3 (tubulin beta 3 class III)
- WASF1 (WASP family member 1)
- YWHAE (tyrosine 3-monooxygenase/tryptophan 5-monooxygenase activation protein epsilon)
- YWHAQ (tyrosine 3-monooxygenase/tryptophan 5-monooxygenase activation protein theta)
- ZBED8 (zinc finger BED-type containing 8)
